# layer 3 of InsCx

Organism: Mus musculus
Source: Enrichr library Allen Brain Atlas
Set type: genes expressed above or below the brain average in a brain structure
Resource: http://www.brain-map.org/

Up-regulated or higher (301):
P2rx7, Naa16, Pcdha9, Laptm5, Alg6, Acbd6, Ccdc116, Mrpl27, Adamts9, Fcer2a, Klhl36, Hint2, Sel1l, Akirin1, Ppm1g, Dhrs3, Sox18, Eefsec, Sdk1, Grn, Gjb4, Ttc7, Igbp1, Cytip, Hes5,
Ppp1r35, Omg, Snx18, Mctp1, Gpr68, Hnrnpf, Adrb1, Tmem54, Muc15, Leng9, Cdyl2, Gbp5, Bpi, Slc35f2, Rbm19, Tlx2, Lgals12, Ahrr, Sit1, Gipc1, C11ORF57, Aga, Ager, Samd4b, Trib2,
ZNF595, Acvr1b, Ankrd1, OR7C1, Chic2, Polr2c, Pik3r1, Wwc1, Riox2, C1ORF185, Lrriq1, Prr14, Rag1, Zbtb34, Lamb3, Ptrh1, Dhx34, Atxn7l3b, Ccdc59, Dyrk1a, Dusp23, Sbno1, Ankra2, Tmem120b, LTO1,
E4f1, Rhag, Pdgfa, Plod2, Prkci, Sh3gl3, Nectin3, Ptf1a, B4galt6, Cnot1, Col19a1, Phf12, Gask1a, Wnt11, Ctdp1, Bak1, Cwh43, Ccl5, Exosc2, Nanos2, Chac1, Akr1b10, Nt5c, Pde6d, Zbtb39,
Zfp697, Kcnh5, Afap1l1, LOC102723545, Smyd3, Actr2, Pik3r5, Bpifb3, Bcas2, Grpr, Dedd, Plk4, TAS2R10, Itga2b, Aasdhppt, Cask, Hgf, Ube2e1, Klk9, Ftmt, Wdr74, Zfp148, Pex5, Usp10, Gngt1,
Thra, Susd5, Hdgf, Evi2b, Rbm18, Klk5, Mst1, Dab2ip, Arhgap19, Cd300lf, Fat3, Bok, Lyzl1, Pou2f2, SLC22A24, Ppm1k, Otud6a, Sart1, Adam10, Pcsk9, Ndst2, Cox19, Cpsf3, Rab9, Pdia3,
Tbrg1, Il1rn, C5ORF52, Col9a2, Kel, Rnf138, Nr5a1, Polr2k, Dpp4, Rdh12, Sumo1, Diablo, Clnk, Lins1, Pakap, Kctd11, Dnmbp, Fancg, Cd300ld, Ehbp1, Asb7, Synpo2l, Nvl, Galnt11, Adck1,
Plaur, Lipt1, Zmynd15, Dolpp1, Hexd, H13, Pdss2, Hdhd5, Ralbp1, Fli1, Egr4, Adad1, Noxa1, C4ORF26, Tnnc1, Dkk2, Fbxl2, Ptpn1, Etnk2, Six1, Llph, Clec7a, Tcf3, Ppid, Ccin,
P2ry6, Hoxb2, Fbf1, Itga11, Cnnm3, Gng2, Zfp524, Rnf130, Myl4, Secisbp2l, Adgrl2, Spaca3, Krt20, C10ORF90, Tmprss15, C20ORF173, Zfp830, Disc1, Cdh10, Hilpda, Abcc9, Trappc2l, Atoh8, Gtf2h3, Arl5c,
Golga4, Hoxa3, Fbxo42, Apom, Ptbp1, Dut, Cngb3, Scn11a, Nagk, Calcrl, Kiss1, Aggf1, Vps8, Pak5, Mep1a, Dnajb8, Siglecg, Ropn1l, Asah1, Urgcp, Trpv2, Vkorc1l1, Wdr4, Ints7, Negr1,
Mgat5b, Mtx2, CYP2C9, Fgf23, Pcna, Tgm6, Sema4f, Btnl2, Prr15l, Aco1, Ppp1r3c, MORC2, Bnip3, Pnrc1, Fam120c, Dynlt4, Tfec, Traf4, E2f3, Ccdc25, Rbm11, Pld4, Dact2, Fjx1, Ankrd34a,
Upf3b, Rufy4, Rsph4a, Paox, Htr2a, Ptn, Ciao2a, Hes1, Msln, Xrcc6, Fam171a2, Aurkc, Pdlim5, Pkdrej, Gadl1, Vps52, Terf2ip, CYP4F22, Il17a, Fads3, MS4A6A, Mixl1, Nhlrc3, Arl5a, Yy1,
Eipr1

Down-regulated or lower (300):
Msto1, Ttc38, Tbkbp1, Elf2, Suox, Wnt2b, Txnrd1, Kbtbd2, Cideb, Tspan8, SERPINB1, Ptgds, Mmp7, Get1, Mcm8, S100a16, Csrp1, Atp13a4, P2rx6, Mthfd1, Smc1a, Wfdc9, Vwf, Gjb6, Prr5l,
Ttbk2, Ttk, Wbp2nl, Odf1, Nrf1, Foxl1, Btbd1, Arhgap12, Klf2, Wnt6, Rgs16, Bcan, Rassf4, Spink8, Ikzf2, Osbpl7, Ces4a, Tmprss12, Ltbp3, Abat, Ndrg1, Slc4a9, Sp1, Adamtsl1, Lgals3bp, Cat,
Sparc, Mog, Chchd1, Tnfsf13b, Acadl, Ccnd3, Zfp521, Eif1b, KIAA1804, Mmp15, Ell3, Gab1, Actr5, St8sia4, Plekhh1, Tmprss11f, Prkra, Scn7a, Amigo2, Plxnb3, Lgals2, Vsig10, Mogat1, Aspa, Clcn7,
Mobp, G6pdx, Glis3, Tbc1d16, Rec8, Mettl21a, Itga3, Endod1, Itgb1bp1, Zfp423, Cyp27a1, Lypd4, Tube1, Taok2, Cd69, Dlec1, Cp, Lmx1b, Slc25a34, Klk6, Atad5, Lvrn, Upk3b, Trim28, TAS2R60,
Cdhr4, Elof1, Cpt1a, Nr1h3, Pacs2, Ly86, Prr18, Sntb1, Upf2, Ece2, Sncg, Ahcyl2, Wdr31, Trim56, Slc10a4, Erich6b, Cryab, Lgi4, Dnpep, Tektl1, Chrna9, Mc3r, Or51s1, Cmtm5, Agtr2,
Creb3l1, Nfe2l3, Ghrh, Slc29a1, Gast, Dlk1, Adgrf4, Gltp, Rcan3, Prss42, Mill2, Ankrd55, Slc29a4, Glp1r, Entrep1, Ldlr, C1ORF228, Dsg3, C16ORF62, Tpcn2, Igf2, Arhgef10, Nek1, Zfp30, Tacr3,
Stard9, Prdx1, Adipor2, Pigh, Chrm5, Rasgrp3, Magel2, Cfl2, Phf20, B3galt5, C16ORF54, Mapk15, Cyp26b1, Parp2, Kcnj10, Fyttd1, Ghr, Mtrr, Pkd2l1, Hcrtr1, Dnajb7, Tspan2, Thsd4, Adamts6, Or4n5,
Asb17, Map2k6, Il17rb, Dis3, Gatm, Tex11, Ccdc61, Plekhg2, Dcn, Fnta, Slc25a39, Zcrb1, Orc3, Rarres2, Shd, Rab20, Pard6g, Adora3, Osbpl9, Selenop, Odad1, Hormad1, Pank2, Nol7, Ppfia1,
Ca2, Fgfr1, Ugt8a, Gsn, Vwce, Krt81, Tymp, Col4a5, Usp40, Pmp22, Zcchc12, Mtm1, Steap2, Ift70b, Agtrap, Bik, Tespa1, Apeh, C20ORF96, Fancc, Daam2, Higd1a, Itih3, Gpha2, Ndufs8,
Kcnj16, Sh3bgrl2, Tspan6, ZNF566, Lax1, Dscam, Pde6c, Fbxl13, Phldb2, Amy2b, Cryba4, Rpusd4, Mki67, Mier1, Rpl3l, Ccdc18, Dpysl3, Fads6, Crygn, C1ql2, Crebl2, Izumo1, Suv39h2, Lrrc63, P2rx5,
Caprin2, Txnip, Isca2, Grb10, Slc17a6, ZNF502, Llgl1, Rpgr, Lrrc3c, Dpysl5, Sdr39u1, Lrig1, Ttyh2, Fgfr2, Mkrn3, Spint1, Itga2, Serpinf1, Rnf13, Hmga1, Immp2l, Mbp, ZNF688, Rps15a, Dydc1,
Clic6, ZNF726, Pla2g7, Snx22, Igsf10, Pld5, Adgrv1, Unc5b, Coq7, Mex3c, Cachd1, Crygs, Ptch1, Serpind1, C18ORF8, Fam170b, Slc4a2, Iqsec1, Cept1, Slc38a4, Atp7b, Glul, Rft1, Mag
